Organism: Homo sapiens
Source: Harmonizome dataset GeneRIF Biological Term Annotations
Set type: biological term
Association: gene-biological term associations from literature-supported statements describing functions of genes
Measurement: association by literature curation

Genes (111):
ABCG2, ACTN1, APC, BAGE, BARD1, BCL2L10, BIN1, BRCA2, BRD2, C1GALT1C1, CALD1, CASP14, CCL19, CCND1, CCNE1, CD1A, CD274, CD44, CD80, CD8A, CDH1, CDH13, CTAG1B, CTAG2, CTAGE1,
CTCF, CXCL13, CYP2W1, DKK3, DLC1, DNMT3B, EGFR, EPCAM, ERBB2, ETV1, FCAR, FMOD, FOXO3, GAGE1, GBP5, HOXB9, HSPA1A, HSPA8, IL2, ING5, ITIH5, JUN, KCTD10, KIF14, KIR3DL2,
KIT, LATS2, LILRB4, MAGEA1, MAGEA11, MAGEA3, MAGEA9, MAGEC2, MED12, MGMT, MIIP, MIR17HG, MIR34A, MLH1, MST1, MTHFR, MUC1, MYC, MYOCD, NAMPT, NAPRT, NCOA2, NEWENTRY, NR1H2, NR1H3,
NTS, PDGFRA, PIK3CD, PIWIL2, PIWIL4, PLAC1, PRKN, PTPRG, PTPRT, RARB, RASSF1, RASSF2, RB1, RBM3, RXRA, SIM2, SLC15A1, SP1, STAT3, STK4, SULF1, SUPT7L, TAF15, TAPBP, TERT,
TFAP2A, TFPI2, TGFBR2, TKTL1, TNFSF10, TP63, TP73, VCL, VEGFA, WIF1, WNT5A

Gene list: tumorspecific
